Gene list: HK1
Species: Homo sapiens
Database: Harmonizome dataset NURSA Protein-Protein Interactions
Description: hexokinase 1. Hexokinases phosphorylate glucose to produce glucose-6-phosphate, the first step in most glucose metabolism pathways. This gene encodes a ubiquitous form of hexokinase which localizes to the outer membrane of mitochondria. Mutations in this gene have been associated with hemolytic anemia due to hexokinase deficiency. Alternative splicing of this gene results in five transcript variants which encode different isoforms, some of which are tissue-specific. Each isoform has a distinct N-terminus; the remainder of the protein is identical among all the isoforms. A sixth transcript variant has been described, but due to the presence of several stop codons, it is not thought to encode a protein. [provided by RefSeq, Apr 2009] (NCBI Entrez Gene Database, 3098)
Link: http://www.ncbi.nlm.nih.gov/gene/3098
Set type: interacting protein
Association: protein-protein associations by co-occurrence of proteins in complexes recovered using IP-MS
Measurement: protein complex by immuno-precipitation followed by mass spectrometry

Genes (5):
KIAA0513, PUM2, PUM1, MYH14, JAKMIP2
